Organism: Caenorhabditis elegans
Source: Alliance of Genome Resources curated wild-type expression

Genes expressed here (3):
- egl-18 (Putative transcription factor egl-18): (Nematoda Life Stage, in situ reporter) PMID:11532911
- elt-6 (Transcription factor elt-6): (Nematoda Life Stage, in situ reporter) PMID:11532911
- hlh-2 (Helix-loop-helix protein hlh-2): (Nematoda Life Stage, immunohistochemistry) PMID:9187144

Structure: MSapaaa
embryonic cell
Identifier: WBbt:0005857
Parent terms: is a embryonic cell
